# ZNF729 (zinc finger protein 729)

Organism: Homo sapiens
Source: ChEA3 tissue library, liver
Content: genes co-expressed with the factor in samples of this tissue

Co-expressed genes (300):
PRYP1, OR7E104P, RBMY1A1, SRPK2P1, NBPF17P, RBMY1D, CST1, CSTP2, PPP1R2P10, GAGE2E, RBMY1J, SDCBPP2, UGT2B28, TCEAL2, C2orf69P1, RP11-56P9.10, ACTG1P23, CST2, XKRY, SSX9P, DUX4L33, MTND4LP10, IGHV3-32, UGT2B24P, PPDPFL,
JKAMPP1, RBM22P13, PMPCAP1, GAGE2A, CRISP2, PES1P1, COX7B2, GLULP3, NPM1P38, AC007322.1, GAGE12J, ASNSP1, FRG2EP, RBMY1B, RP11-173E2.1, RP11-294L11.1, RP11-296P7.4, BP-2171C21.4, TMEM14DP, RP11-1134I14.2, GAGE13, CDRT15P10, RPS20P21, RP5-827C21.1, GAGE12H,
RP11-182N22.7, STARP1, CTD-3051L14.13, REG3A, CBY2, RP11-344N17.12, GAGE1, RBMY1A3P, SHISAL2B, SSX4, SSX4B, GTF3AP6, FRG1FP, RP11-618I10.2, BANF2, RP11-410C4.1, UGT2B25P, RBMY1E, PSAT1P1, PGK2, OR7E156P, CALM2P1, PRYP3, AC009517.2, GLRXP3,
RBMY2CP, RBMY2DP, C1QBPP1, RBMY2AP, TULP3P1, GAGE12E, COX20P2, RBMY2FP, OR5M6P, PRR9, DUXAP9, ENO1P1, CRISP1, LA16C-60G3.6, GGH, DCAF4L2, FAM8A2P, RPLP0P2, RBMY1F, SPATA31A6, CYP17A1, GAGE10, RP11-480I12.9, CSAG4, RP11-314N2.2,
AC136352.2, CH17-60O17.11, IGHVII-44-2D, PIGM, AC006014.7, RBMY2BP, CLEC2L, RP11-51L5.3, PRPS1L1, HCRTR2, AC009945.4, AKR1B10P1, FTLP5, MAGEB17, POLD2P1, CDH8, RP11-12D5.2, RPL18P13, RPS10P5, AC009060.2, RP5-1068B5.1, RP1-28C20.1, RPS7P10, MAGEC2, GAGE12C,
GAGE12D, UGT2B11, RPSAP60, XAGE1B, RP11-149F8.3, REG3G, SSX2B, NBEAP3, NPM1P48, RP11-632C17__A.1, GUSBP8, GAPDHP62, CHODL, MTND5P3, RP11-368M16.7, RP11-10G15.4, RP11-259P15.3, RP11-169K19.1, HNRNPCL2, XAGE1A, SSX6P, AC012501.3, RP11-56P9.6, HMGB1P46, ATP5MGP4,
AP000304.12, BAGE2, RP13-1032I1.10, RHEBP2, HNRNPA3P13, IGHVII-20-3, GTSF1, HEPN1, RP11-190G13.4, RP11-95P9.1, GSTA5, RAC1P1, CICP8, TMEM117, RP11-371E8.2, EFL1P2, OR10J1, AC006427.2, PPIAP26, S100A7, FTLP17, MTND6P9, ZNF727, RP11-372K20.1, OR52H2P,
RP11-632K21.7, ZBTB8OSP2, RP11-1033H12.3, CTD-2134P3.2, SOHLH2, MS4A13, AC133551.1, RP11-1099M24.8, NPM1P4, METTL8P1, ALDH7A1P1, RP11-438O11.1, AK4P2, LRRC3B, HNRNPA1P19, DUX4L32, TEX11, ULK4, ZNF736P11Y, WDR45BP1, RP11-529G21.3, AC108059.4, AC073333.1, POPDC3, AC005522.6,
OR51J1, COA6, CKS1B, RPL15P3, TMEM209, SLC22A20P, DSCR8, LA16C-60H5.7, SLC25A1, TADA1, RP11-215D10.1, RPL21P43, FSTL5, FDPSP8, RP6-149D17.1, STRA13, RP11-274B18.3, CENPBD1P, UBA52P3, RP11-295B17.6, AC016142.1, AC104981.1, AL133335.1, RP11-297L17.6, FRG1JP,
NPM1P36, NPM1P35, CYCSP19, RP5-859M6.1, NHP2, RP11-33A14.3, ATP6V0E2, RP11-1281K21.10, DUX4L35, RP11-1267H10.4, SIGMAR1, MAGEA1, CSAG1, RPSAP15, MAGEA12, GABRG1, SMUG1, H3P12, FTLP2, LRRTM4, RPL23AP49, ATP5PDP3, RPL23AP74, ABHD17AP5, DNAJB1P1,
RNASE10, RP11-364B6.2, MAGEA3, SNF8, FDPS, TIMM10, FRG1HP, RBFA, FRG1EP, RP11-1217F2.22, RP11-889L3.4, EIF6, HNRNPA1P42, GOLM2P1, MSL3B, RPL23AP58, RPL23AP43, RP11-2I17.1, MAGEA6, CTD-2132N18.3, PHKG1, HMGN2P25, FTLP3, KARS1P1, ATP5F1AP7,
MEP1A, AC017081.1, AC017081.3, NAXE, AC007238.1, MOCS3, IGHVII-44-2, CTD-2515C13.1, RPL23AP30, HNRNPDP1, PIGBOS1, ODAM, TLCD1, SNRPC, SVOP, RP11-314A20.1, RP11-397G5.2, ZNF883, TRAF6P1, NPM1P23, SPNS1, VMA12, RP11-313M3.1, OGFOD2, AL353898.1
